InterPro Domains 2019
Organism: Homo sapiens
Source: Enrichr
Each entry lists genes whose proteins contain a domain or belong to a family.

RIH domain: RYR2, RYR3, RYR1, ITPR2, ITPR3, ITPR1
RNA binding activity-knot of a chromodomain: MORF4L1, KAT5, MSL3, ARID4A, ARID4B, KAT8
RNA polymerase II-binding domain: SCAF8, PCF11, RPRD1A, RPRD2, RPRD1B, CHERP, SCAF4
RNA-binding S4 domain: RPS4X, IMP3, RPS9, RPS4Y2, RPS4Y1
Rab-binding domain FIP-RBD: RAB11FIP1, RAB11FIP2, ERC1, RAB11FIP3, RAB11FIP4, RAB11FIP5
Rad51/DMC1/RadA: RAD51C, RAD51B, RAD51, RAD51D, XRCC3, DMC1
Rad60/SUMO-like domain: SUMO2, SUMO1, SUMO4, SUMO3, NFATC2IP, SUMO1P1
Raf-like Ras-binding: TIAM2, RGS14, RGS12, BRAF, ARAF, TIAM1, RAF1
RecF/RecN/SMC, N-terminal: SMC4, SMC1B, SMC1A, SMC5, SMC2, SMC3
Receptor L-domain: INSR, INSRR, ERBB4, ERBB2, ERBB3, EGFR, IGF1R
Ret finger protein-like, SPRY/PRY domain: RFPL4A, RFPL1, RFPL2, RFPL3, RFPL4AL1
La-type HTH domain: SSB, LARP1, LARP1B, LARP4B, LARP4, LARP7, LARP6
Ribose-phosphate pyrophosphokinase, N-terminal domain: PRPSAP2, PRPS2, PRPSAP1, PRPS1, PRPS1L1
Ribosomal RNA methyltransferase FtsJ domain: FTSJ1, FTSJ3, CMTR1, MRM2, CMTR2
Right handed beta helix domain: PKHD1, SHCBP1L, SHCBP1, FBXO11, FBXO10
RyR/IP3R Homology associated domain: RYR2, RYR3, RYR1, ITPR2, ITPR3, ITPR1
SAC domain: SYNJ2, SYNJ1, INPP5F, SACM1L, FIG4
SAND domain: GMEB1, GMEB2, SP110, DEAF1, AIRE, SP100, SP140, SP140L
SCP2 sterol-binding domain: HSDL2, STOML1, SCP2, HSD17B4, SCP2D1
SEFIR domain: IL17RA, TRAF3IP2, IL17RE, IL17RD, IL17RC, IL17RB
SERTA domain: SERTAD4, SERTAD2, CDCA4, SERTAD3, SERTAD1
SKI/SNO/DAC domain: SKI, SKOR1, DACH1, SKOR2, DACH2, SKIDA1, SKIL
SLC12A transporter, C-terminal: SLC12A3, SLC12A4, SLC12A5, SLC12A6, SLC12A1, SLC12A2, SLC12A7, SLC12A9
SLED domain: SCML2, SCMH1, SFMBT1, SFMBT2, SCML4
SMAD domain, Dwarfin-type: SMAD3, SMAD2, SMAD5, SMAD4, SMAD1, SMAD7, SMAD6, SMAD9
SMCs flexible hinge: SMCHD1, SMC4, SMC1B, SMC1A, SMC2, SMC3
SPARC/Testican, calcium-binding domain: SPARC, SPOCK3, SMOC2, SMOC1, SPOCK1, SPOCK2, SPARCL1
STAT transcription factor, DNA-binding: STAT5B, STAT1, STAT2, STAT3, STAT4, STAT6, STAT5A
STAT transcription factor, all-alpha domain: STAT5B, STAT1, STAT2, STAT3, STAT4, STAT6, STAT5A
STAT transcription factor, protein interaction: STAT5B, STAT1, STAT2, STAT3, STAT4, STAT6, STAT5A
SUN domain: SUN3, HECTD1, SUN2, SUN1, SPAG4, SUCO, SUN5
SWAP/Surp: SFSWAP, CHERP, SUGP1, SF3A1, SUGP2, U2SURP
SWIB/MDM2 domain: SMARCD1, SMARCD2, SMARCD3, MDM4, MDM2
SWIRM domain: SMARCC1, SMARCC2, TADA2A, KDM1A, KDM1B, MYSM1
Saposin B type domain: SFTPB, PSAPL1, GNLY, PSAP, SMPD1, CNPY2, AOAH
Saposin B type, region 2: SFTPB, PSAPL1, GNLY, PSAP, AOAH
Schlafen, AAA domain: SLFN13, SLFN14, SLFN11, SLFN12, SLFN5, SLFNL1, SLFN12L
Sec23/Sec24 beta-sandwich: SEC24A, SEC23B, SEC24C, SEC24B, SEC23A, SEC24D
Sec23/Sec24, helical domain: SEC24A, SEC23B, SEC24C, SEC24B, SEC23A, SEC24D
Sec23/Sec24, trunk domain: SEC24A, SEC23B, SEC24C, SEC24B, SEC23A, SEC24D
